microRNA set: rhodopsin mediated signaling pathway (GO:0016056)
Species: Homo sapiens
Database: miEAA, GO Annotations indirect mature

microRNAs (19):
hsa-miR-1286, hsa-miR-146a-5p, hsa-miR-148a-5p, hsa-miR-148b-3p, hsa-miR-21-5p, hsa-miR-2467-5p, hsa-miR-3124-3p, hsa-miR-335-5p, hsa-miR-3685, hsa-miR-384, hsa-miR-4437, hsa-miR-4695-5p, hsa-miR-4705, hsa-miR-4722-5p, hsa-miR-5009-3p, hsa-miR-5584-3p, hsa-miR-5587-5p, hsa-miR-7106-3p, hsa-miR-873-5p
